Gene list: hsa-miR-1185
Species: Homo sapiens
Database: Harmonizome dataset TargetScan Predicted Nonconserved microRNA Targets
Link: http://www.targetscan.org/cgi-bin/targetscan/vert_70/targetscan.cgi?mirg=hsa-miR-1185
Set type: microRNA
Association: target gene-microRNA associations predicted using nonconserved miRNA seed sequences
Measurement: association by computational motif search

Genes (298):
TSPYL1, PSMA5, CFAP300, ABCA9, PARP14, PCDH18, CGREF1, TOR1B, IGLL5, AHR, SYTL2, B3GLCT, AMBN, ZCCHC7, DLGAP2, AMY2B, CNPY2, DHRS2, SANBR, MIS18BP1, ABCG2, CHTOP, DISC1, SH3RF2, NPL,
MPZL1, ERP29, PEX12, ODAPH, IKZF1, LUZP2, C6orf120, MRC1, RAB14, KCTD1, MACC1, CA8, ZNF280D, STAM, KDM6A, CUL5, HTR5A, NUSAP1, FGF13, EXOC6, ADAM10, MRRF, SCGB1C1, IL6ST, MAP3K2,
CRCP, RPS6KA5, DENND2D, CACNB4, TMEM33, FXYD6, TMPRSS4, ITGB8, ZNF623, ERP27, ODR4, EIF2A, CTSK, AK3, FGF14, KIAA1328, IFITM3, FAM161B, CATSPERT, CLXN, MYO16, ENPEP, TMCC2, NCMAP, LRRIQ1,
HTR2C, RABL3, PAPPA2, OR12D3, ALDH8A1, ADAM12, KRR1, SOS2, TLR6, SORL1, MAP4, DLX2, TMEM253, SYNCRIP, CD5L, ZNF547, IFITM2, HTRA4, AKAP3, NHLRC3, CARD8, ANKRD28, RBM43, DCAF10, GGNBP2,
CEP170, STK4, ATP10D, TRAF3IP2, NAIP, YIPF5, HEPH, STX18, CNTLN, ADAMTS6, ADRB3, EDNRA, POLR3E, MTMR8, CPN2, HTATIP2, PTGR3, TMCC1, AFF3, THRB, ZNF384, EHF, GPR82, FMOD, TDP1,
RGS6, LOC100506422, PAX3, SERPINE3, CD3D, IFT57, PITPNB, GCNT4, ADGRL1, FXYD4, AIRIM, CXCR5, PHF8, NAAA, SYBU, NUFIP1, SULT2A1, SLC31A2, FOXRED2, VOPP1, ZNF627, ZNF549, AMN1, SSX1, P2RY13,
ZNF586, TMT1B, DSTN, SAT2, SEMA5A, TRPA1, GCFC2, METTL9, NUDCD1, RTL8B, IQCB1, CCL17, FOXJ2, ALDH3B1, SIAH3, ZBTB8A, TBC1D23, ENDOU, TEAD1, SLC25A31, MAGT1, MCL1, VNN1, SEPTIN8, LIN28A,
MMRN1, SLC2A14, PATE2, OAS3, XPNPEP1, ZNF626, LOX, ABTB3, DCAF12L2, AFAP1, AGO4, PPP1R1B, NIPAL1, TSEN2, KRT40, TBC1D4, PDHB, MCOLN3, PLB1, SLC12A2, ZDHHC23, KCNIP2, CCDC92, PRR23A, PELI1,
PKDCC, SEM1, ASTN2, TRIM10, PNN, EXD1, AIMP1, LOC100507462, ZNF596, CRTAP, TNFSF13B, CCL11, CXorf38, ARF4, FAABTP, MAP2K3, PSG11, RBIS, ALDH2, ASPRV1, KRTAP9-8, FBXO9, KCNK13, NISCH, CNTD1,
CNST, RNF123, FAM114A2, CDC42SE1, TMED7, HPSE2, NCAM2, MED23, KRTAP9-2, KRTAP9-4, KIAA0319L, RFT1, KDM5D, KHDC4, TM4SF19, EDARADD, VCF2, B3GAT1, UROD, DCAF17, DNAI4, ZSCAN5B, UQCRQ, HEY2, CIP2A,
HMMR, FOXN2, GPX7, RAB27B, RMND5A, COL15A1, PERP, ATP2B1, SLC2A3, LPAR4, ZNF174, PAQR3, EIF4A2, TMTC4, CMC4, ZSCAN20, ZNF532, ANKRD23, TRIM14, HSD17B13, SELPLG, CD2AP, TAP2, GALNT3, ANO5,
PHC3, TSG101, ARHGAP29, MEGF9, BCAM, HDAC4, TM4SF18, CTAGE1, ZSCAN25, GOLGA7B, THAP1, CCNG2, ST6GAL1, KCNJ13, CCDC73, IL20RA, USP37, KCNRG, EPHA6, SLC24A2, DET1, COL4A3, HMGA2
